ORC1 (origin recognition complex subunit 1)
Homo sapiens, TransmiR v3, ChIP-seq

Level 1: binding at a predicted promoter (1):
hsa-mir-6791

Level 2: binding at a promoter supported by high-throughput data (5):
hsa-mir-1292 hsa-mir-4651 hsa-mir-4749 hsa-mir-6766 hsa-mir-6769a
